dilated cardiomyopathy 1C
Homo sapiens, Alliance of Genome Resources disease annotations

A dilated cardiomyopathy that has material basis in mutation in the LDB3 gene on chromosome 10q23.2.

Identifier: DOID:0110423
Synonyms: CMD1C; CMDC1; dilated cardiomyopathy 1C with or without left ventricular noncompaction
Parent terms: is a autosomal dominant disease; is a dilated cardiomyopathy
Evidence codes: IAGP association of genotype and phenotype; IEA electronic annotation

Associated genes (1):
- LDB3 (LIM domain binding 3): implicated, IAGP | implicated via orthology, IEA based on Ldb3 (Mmu)
